# Taenia tecta, dorsal part, layer 4

Organism: Mus musculus
Source: Enrichr library Allen Brain Atlas
Set type: genes expressed above or below the brain average in a brain structure
Resource: http://www.brain-map.org/

Up-regulated or higher (301):
Aacs, Acbd4, Adam10, Adamts18, Afg2a, Aimp1, AKR1C3, Aldh1b1, Alox12, Ankrd45, Aqp8, Arhgap25, Arid3b, Armc8, Asb7, Atrip, Bend5, Bmp2, Bmp3, Brd1, C11ORF91, C14ORF80, C17ORF58, C17ORF74, C19ORF68,
C1qc, C20ORF194, C2ORF44, C3ORF33, C8ORF58, Camp, Ccl5, Ccn2, Ccna2, Ccnd2, Cct6a, Cdh13, Cdh2, Cdk18, Cdk4, Cdk5rap1, Cemip2, Cep68, Chl1, Chrna2, Cldnd1, Cnrip1, Cntn1, Cntnap4, Cntrob,
Cog3, Col12a1, Cox15, Cox19, Cpsf4l, Crkl, Cryba4, Cs, Csnk2a1, Cth, Cxadr, Cxcl12, Cxcr4, Cyb561d1, Cyp2e1, Dct, Dcun1d3, Dcun1d5, Dcx, Dedd, Dicer1, Dkk4, Dlx2, Dnmt1, Dock6,
Drd1, Entpd8, Epha7, Ephx2, Ets2, Evi5, Fcgr2b, Figla, Flna, Frmpd4, Fxyd5, Gabrr1, Gadd45g, Galnt14, Gan, Gins1, Gjb4, Glra2, Gng12, Gnpda2, Golga4, Gpbp1l1, Gpr161, Gpr176, Gpr65,
Grik3, Grk3, Grn, Gtf2h3, Hexb, Hfm1, Hip1r, Hivep1, Hmgxb3, Hnrnpab, Hspa13, Hspa4, Ifit1, Ift74, Igf2r, Igsf21, Il11ra1, Imp4, Itpk1, Ivns1abp, Jup, Kcng1, Kctd20, Khsrp, KIAA1217,
Klhl10, Klhl21, Kpna2, Krt15, Lgals12, LOC102288414, Lsp1, Lyar, Man2b1, Man2b2, Mapk3, Marchf7, Matcap1, Mbd5, Mbip, Mcph1, Mecp2, Med11, Mfsd1, Midn, Mmp7, Morn1, Morn4, Mpdu1, Mrm2,
Msl3, Mtmr6, Nab1, Nagk, Nags, Nars2, Nasp, Ncapg2, Ndst3, Ndufc2, Nedd9, Nfe2l3, Nhp2, Nipal3, Nipsnap1, Nr0b1, Nt5dc1, Ntpcr, Nudt16, Nup98, Ocel1, Or10w1, Ormdl1, Oxtr, Pcna,
Pcsk5, Pde1a, Pdgfc, Pex26, Pfdn4, Phf13, Pigb, Pik3cb, Pik3ip1, Piwil2, Pla2g4c, Pla2g6, Plekha2, Ccn3, Pmpca, Pnma2, Pold1, Ppfibp1, Prom1, Psmb6, Psmd1, Ptgs1, Ptp4a3, Rab22a, Rab26,
Rack1, Rai14, Rasa4, Rbm18, Rbm34, Rims4, Rnasel, Rnf183, Rnpep, Rpp40, Rps19bp1, Rrm1, Rrm2, Rrp15, S1pr3, Sdk2, Sec24d, Sema5a, Sephs1, Sla, Septin9, Serpina12, Sgms1, Sgo2a, Sh3rf1,
Six5, Slc15a4, Slc26a3, Slc30a10, Slc3a2, Slc49a4, Slc7a1, Smpd1, Smyd3, Socs3, Sox11, Sox4, Sox5, Sp8, Spag16, Spata13, Spcs2, Spock1, Ssh1, St3gal1, St6gal2, St7, Stc1, Stc2, Stk11,
Styxl2, Sulf2, Surf4, Svop, Tada3, Taf15, Tarbp2, Tbx2, Tcf3, Tet2, Tex22, Thbs4, Thra, Tjap1, Tle4, Tmed1, Tmem121, Tmem131l, Tmem175, Tmem192, Tmem240, Tmem245, Tmem40, Tmem63c, Tmod1,
Tnfrsf19, Tnip3, Top2a, Trak2, Tsga10, Tsn, Tulp3, Tysnd1, Ube2k, Unc93a, Usf2, Usp37, Vamp2, Vcl, Wasf3, Wdr12, Wif1, Wipi2, Wnt16, Wnt3, Wwox, Xpc, Zfr, Zkscan1, ZNF726,
ZNF839

Down-regulated or lower (300):
AIM1 Adamtsl4 Rnh1 Gbp7 Panx3 Tgm6 Slc4a2 Unc119 Arrdc2 Arhgap9 Birc7 Cavin1 Rfesd Pnpla3 Angptl1 Csrp3 Ninl Atp13a4 Nfkbib Evpl C19ORF18 Morn2 Rbpms2 Rab27a Tmprss11d
Sash1 Bmp15 Slc22a5 Commd5 Pigt Npbwr1 Lyrm1 Poll Plin1 Il1r1 Btd C17ORF50 Ccr8 Slc6a9 Samd15 As3mt Wdsub1 ZNF606 Dock11 Cyp26b1 Apcs Ucp3 Ccdc68 Nemp1 Cecr2
Htra2 Slc16a6 Fam181b Cfap251 Adap2 LOC100129924 Pappa2 Nfkbie Ubac1 Slco4a1 Izumo3 Arl9 Hemk1 Zfp512 ZNF566 Ripply2 Slc39a8 Mlxipl Crygn Slc41a3 Sgcg Cep350 Epha1 Ube2f Reep4
Slc43a1 Rnf115 Katna1 C12ORF42 Cubn Lum Hcrtr1 Agmat Trappc3 Ephx3 Ccdc54 Nuak2 Or52d1 Fntb Sdr9c7 Gnat3 Pnpla7 Pla2r1 Plekha8 Or52i2 Myl2 Wdr64 Parva Fmn1 TAS2R41
Or52j3 Faf1 Col22a1 Tram1l1 Rhbg Wdr86 Rcan3 Gpr87 Cox16 Atf1 Ciao3 Mrap2 Actl9 KIAA1751 Kcne2 Marchf8 Atp6v1b1 Cd46 C2cd3 Znhit6 Sox21 Stat1 Tlr3 Scn9a Yars1
Zfp37 Phpt1 Cdkn2aip Ptgir Plpp2 Ncr1 Ugt2a2 Cckar Asgr1 Fbxo40 Guca1a Ccdc22 Efcab9 Tmem126b Cysltr1 Meox1 Wfdc1 Ampd2 Rhbdf2 Batf3 Nxn C12ORF66 Nek3 Phospho2 Rtp4
Letmd1 Lsm6 Syt8 Ddo Fasl Fbxl21 Zfp608 Cables1 Ly6g5b Pla2g10 Nlrp5 Ppcs Nudt12 Cited1 Gck Dennd2c Fzd9 Mcc DAZ2 Vgll1 Nxt2 Cytl1 Pals1 Emilin2 Prkd1
Grhpr Gfra4 Lrp10 Ap1s2 Foxr2 Gata5 Hps6 Timm17b Krt31 Epgn Lipk Macrod1 Faim Stbd1 Gpld1 Ints9 Ptprcap Ube2l6 Mblac2 Gpr63 Smc1b Ttn Ddx60 Cpxcr1 Ttc34
Elof1 Chpt1 Ppox Zdhhc20 Prlr Wnt1 Tas1r1 Ccdc137 Stard9 Prr5l Nid2 Acsm5 Slc3a1 Mos Tmprss4 Fcrl1 Plac1 Ace Eci1 Efhd1 Deptor St8sia6 Epo Hydin Tmem167
Cd83 Sntb1 Slc41a2 Sdr42e1 Nexn CCT8L2 Emb Sdsl Mcf2 Plce1 Trim28 Pts Sh2b2 Fbn2 Nudt5 Rgs9bp Arhgap24 G6pc1 Itgae Spg7 Ephb4 Rbm47 Igfals Gemin7 Krt8
Map7d3 Krt40 Il12rb1 Atp4a Slc25a45 Pno1 Septin6 Ggt1 Mrgprx2 Adcy10 Mepe Aasdh Irak3 Znrf4 Nek11 P2ry10 Fbn1 Sigmar1 LOC100130301 Irx4 Met Rab4b Aldh1a2 Tnni2 Pi15
Afp Prss36 Kif6 Rtp2 Tifa Lax1 Ush1c Cln3 Cldn17 Orc3 Il6st Cdkn2d Mphosph6 Gbp4 Ctsc Oplah Recql4 C3 C16ORF70 Or4c3 Pcdha2 C6ORF165 Tspan10 Tmem207 Cdyl
